GO term: IRE1-mediated unfolded protein response
Species: Danio rerio
Database: Gene Ontology annotations
Description: The series of molecular signals mediated by the endoplasmic reticulum stress sensor IRE1 (Inositol-requiring transmembrane kinase/endonuclease). Begins with activation of IRE1 in response to endoplasmic reticulum (ER) stress, and ends with regulation of a downstream cellular process, e.g. transcription. One target of activated IRE1 is the transcription factor HAC1 in yeast, or XBP1 in mammals; IRE1 cleaves an intron of a mRNA coding for HAC1/XBP1 to generate an activated HAC1/XBP1 transcription factor, which controls the up regulation of UPR-related genes. At least in mammals, IRE1 can also signal through additional intracellular pathways including JNK and NF-kappaB.
Identifier: GO:0036498
Synonyms: endoplasmic reticulum unfolded protein response; IRE1 signaling; IRE1 branch of UPR; UPR signaling by IRE1 stress sensor
Parent terms: is a endoplasmic reticulum unfolded protein response
Aspect: biological process
Evidence codes: IEA electronic annotation

Genes annotated directly (1):
- ern2 (endoplasmic reticulum to nucleus signaling 2): involved in, IEA
